mmu-miR-7009-5p
Mus musculus, DIANA-TarBase v9

Targets supported by HITS-CLIP (4):
Fkbp8, Lrrc8c, Rbms1, Sik1
